Organism: Arabidopsis thaliana
Source: AGRIS AtRegNet

Confirmed direct targets, PMID 25533953 (4):
VND7 PAL4 PHB CYP98A3

Transcription factor: bZIP19 (AT4G35040)
